Organism: Rattus norvegicus
Source: miEAA, GO Annotations indirect mature

microRNAs (4):
- rno-miR-1-3p
- rno-miR-15b-5p
- rno-miR-16-5p
- rno-miR-34a-5p

microRNA set: negative regulation of calcium ion transport into cytosol (GO:0010523)
